Organism: Caenorhabditis elegans
Source: Alliance of Genome Resources disease annotations
Evidence codes: IEA electronic annotation

Associated genes (1):
- mbk-1 (Dual specificity tyrosine-phosphorylation-regulated kinase mbk-1): implicated via orthology, IEA based on DYRK1B (Hsa)

Disease: abdominal obesity-metabolic syndrome 3
An abdominal obesity-metabolic syndrome that has material basis in heterozygous mutation in the DYRK1B gene on chromosome 19q13.
Identifier: DOID:0060612
Synonyms: AOMS3; central obesity, type 2 diabetes, hypertension, and early-onset coronary artery disease; DYRK1B-related condition
Parent terms: is a abdominal obesity-metabolic syndrome
